# Second degree atrioventricular block

Organism: Homo sapiens
Source: Human Phenotype Ontology gene annotations

An intermittent atrioventricular block with failure of some atrial impulses to conduct to the ventricles, i.e., some but not all atrial impulses are conducted through the atrioventricular node and trigger ventricular contraction.

Genes with this phenotype in their diseases (13):
- ALPK3 (alpha kinase 3): cardiomyopathy, familial hypertrophic 27 (OMIM:618052, 1/16)
- CACNA1D (calcium voltage-gated channel subunit alpha1 D): Primary hyperaldosteronism-seizures-neurological abnormalities syndrome (ORPHA:369929, frequent); aldosterone-producing adenoma with seizures and neurological abnormalities (OMIM:615474, 1/2)
- CACNA1S (calcium voltage-gated channel subunit alpha1 S): Thyrotoxic periodic paralysis (ORPHA:79102, occasional)
- CALM3 (calmodulin 3): long QT syndrome 16 (OMIM:618782, 1/1)
- CDC45 (cell division cycle 45): Meier-Gorlin syndrome 7 (OMIM:617063, 1/15)
- GABRA3 (gamma-aminobutyric acid type A receptor subunit alpha3): Thyrotoxic periodic paralysis (ORPHA:79102, occasional)
- KCNJ18 (potassium inwardly rectifying channel subfamily J member 18): Thyrotoxic periodic paralysis (ORPHA:79102, occasional)
- LAMP2 (lysosome associated membrane protein 2): Danon disease (OMIM:300257, 1/2)
- LARS2 (leucyl-tRNA synthetase 2, mitochondrial): hydrops-lactic acidosis-sideroblastic anemia-multisystemic failure syndrome (OMIM:617021, 1/1)
- LMNA (lamin A/C): dilated cardiomyopathy 1A (OMIM:115200, 3/40)
- POPDC1 (popeye domain cAMP effector 1): autosomal recessive limb-girdle muscular dystrophy type 2X (OMIM:616812, 3/3)
- POPDC2 (popeye domain cAMP effector 2): Cardiac Conduction Disease with or without Dilated Cardiomyopathy 2 (OMIM:621367, 1/3)
- VEZF1 (vascular endothelial zinc finger 1): cardiomyopathy, dilated, 100 (OMIM:620247, 3/8)

Further genes annotated to more specific terms (6):
CALM1 CALM2 NKX2-5 NPPA SCN5A WSB2

Identifier: HP:0011706
Parent terms: is a Atrioventricular block
Child terms with annotated genes: Mobitz I atrioventricular block (5); 2:1 atrioventricular block (3)
